Gene set: 20940404-SuppTableb
Species: Homo sapiens
Database: Harmonizome dataset GeneSigDB Published Gene Signatures
Study: PMID:20940404
Link: http://genesigdb.org/genesigdb/signaturedetail.jsp?signatureId=20940404-SuppTableb
Set type: PubMedID
Association: gene-PubMedID associations by PubMedID of publication reporting gene signature
Measurement: association by data aggregation

Genes (108):
CDH11 SOCS1 TGFBI DEFB1 PLAU ANXA8L1 IGFBP3 PTGS1 RAB4B TNFSF9 SUMO2 LYPD3 ENC1 FJX1 PHLDA1 MACROH2A2 FGFBP1 SOX9 MSANTD3 LARP6 MALL STEAP3 DEF8 MICALL1 ME1
TNC MVD KRT6B LEMD1 KLK7 GRHL1 TSHZ2 AKR1C3 AKR1B1 ADAM19 OXTR LMNA CPVL TPM2 COL7A1 FSCN1 CD70 CHN1 OSR1 ITM2C KLK8 PI3 LSS TYMS SULF2
ISL1 ADD3 CCN3 PCOLCE2 KLK5 DENND1C UQCRH PRSS23 SLC29A2 C5orf46 ADGRG1 TMEM97 CDK18 CMTM7 ALDH3A1 DHCR24 TRIM47 ADRA1B CYBA IL1R2 FDFT1 KLK9 CCDC9B OAF COTL1
INSIG1 TNFRSF21 TMEM158 ZNF488 AARD PTMA TINAGL1 ACSS2 KLK3 KLK10 ATP1B1 ANO1 CTSC TM4SF1 MSMO1 SBSPON CDCA5 SFRP1 LRAT CRYAB CENPV IL27RA TSPAN1 UBASH3B NCS1
TK1 OSBPL7 CALB2 NEK6 KYNU CYP4X1 APOC1 KLK6
